Disease: hereditary spastic paraplegia 17
Species: Rattus norvegicus
Database: Alliance of Genome Resources disease annotations
Description: A hereditary spastic paraplegia that has material basis in mutation in the BSCL2 gene on chromosome 11q12.
Identifier: DOID:0110770
Synonyms: autosomal dominant spastic paraplegia 17; autosomal dominant spastic paraplegia type 17; Silver spastic paraplegia syndrome; Silver syndrome; spastic paraplegia 17; spastic paraplegia-amyotrophy of hands and feet
Parent terms: is a autosomal dominant disease; is a hereditary spastic paraplegia
Evidence codes: IEA electronic annotation

Associated genes (1):
- Bscl2 (BSCL2 lipid droplet biogenesis associated, seipin): implicated via orthology, IEA based on BSCL2 (Hsa)
